Organism: Mus musculus
Source: MSigDB 2026.2.Mm, Mammalian Phenotype Ontology

Members (27):
Acvr2b, Anks6, Atmin, Cers1, Cfc1, Ciroz, Cited2, Col4a2, Dnah11, Foxh1, Foxj1, Gli3, Invs, Megf8, Mmp21, Morc2a, Mosmo, Nat8f5, Nek8, Nodal, Pierce1, Pitx2, Pkd1l1, Pkd2, Psme4,
Zic2, Zic3

Set: MP_ABNORMAL_LEFT_LUNG_MORPHOLOGY
any structural anomaly of the organ of respiration located on the left side of the body
Exact source: MP:0009569
